Organism: Mus musculus
Source: Enrichr library MGI Mammalian Phenotype Level 4 2024
Set type: genes associated with a phenotype
Resource: http://www.informatics.jax.org/

Genes (35):
Il2, Prkdc, Ncaph2, Il2rg, Gfi1, Lat, Msi2, Ikzf1, Notch1, Kat6a, Nfkbia, Kitl, Mcl1, Foxn1, Pax1, Kmt2e, Tap1, Vav1, Ptcra, Lrrc8a, Rnf8, Rpl22, Rorc, Gata3, Mdm2,
Pdia6, Spi1, Rag2, Gpr15, Flt3l, Cdk6, Lig4, Lrfn2, Rad50, Lcp2

Gene set: Decreased Double-Negative T Cell Number MP:0005089
